# Hypertrophy, Right Ventricular

Organism: Homo sapiens
Source: Comparative Toxicogenomics Database

Therapeutic target genes (1):
- GJA1 (gap junction protein alpha 1): PMID 36720419

Marker or mechanism genes (3):
- LEPR (leptin receptor): PMID 30689673
- MIR20A (microRNA 20a): PMID 32720422
- TGFA (transforming growth factor alpha): PMID 18424623

Identifier: MESH:D017380
